autosomal dominant intellectual developmental disorder 73
Homo sapiens, Alliance of Genome Resources disease annotations

An autosomal dominant intellectual developmental disorder characterized by impaired intellectual development that ranges from mild to severe, speech delay, behavioral abnormalities, and nonspecific dysmorphic facial features that has material basis in heterozygous mutation in the TAF4 gene on chromosome 20q13.

Identifier: DOID:0061046
Synonyms: MRD73; T4ND; TAF4-RELATED DISORDERS; TAF4-related NDD; TAF4-related neurodevelopmental disorder
Parent terms: is a autosomal dominant intellectual developmental disorder
Evidence codes: IAGP association of genotype and phenotype

Associated genes (1):
- TAF4 (TATA-box binding protein associated factor 4): implicated, IAGP
